U2-type post-mRNA release spliceosomal complex
Homo sapiens, Gene Ontology annotations

A spliceosomal complex that is formed following the release of the spliced product from the post-spliceosomal complex and contains the excised intron and the U2, U5 and U6 snRNPs.

Identifier: GO:0071008
Synonyms: major post-mRNA release spliceosomal complex; U2/U5/U6 snRNP complex; U2/U5/U6 tri-snRNP complex
Parent terms: is a U2-type spliceosomal complex; is a post-mRNA release spliceosomal complex
Aspect: cellular component
Evidence codes: IBA biological aspect of ancestor; IDA direct assay

Genes annotated directly (3):
- DHX15 (DEAH-box helicase 15): colocalizes with, IDA PMID:19103666
- GCFC2 (GC-rich sequence DNA-binding factor 2): part of, IDA PMID:24304693
- TFIP11 (tuftelin interacting protein 11): part of, IDA PMID:19103666; IBA
